19484188-Table1
Homo sapiens, Harmonizome dataset GeneSigDB Published Gene Signatures

Study: PMID:19484188
Link: http://genesigdb.org/genesigdb/signaturedetail.jsp?signatureId=19484188-Table1
Set type: PubMedID
Association: gene-PubMedID associations by PubMedID of publication reporting gene signature
Measurement: association by data aggregation

Genes (20):
ACTA2, ADAT1, CDC14A, COL3A1, EEF1A1, H3-3A, HSD17B1, LYZ, MGP, MRPS14, MRPS24, NMU, OPHN1, PRODH2, PSPN, RPL18A, RPLP0, TEP1, TRIM3, ZNF160
